GO0021853 cerebral cortex gabaergic interneuron migration
Mus musculus, miEAA, miRWalk GO mature

microRNAs (7):
- mmu-miR-301b-3p
- mmu-miR-19b-3p
- mmu-miR-124-3p
- mmu-miR-24-3p
- mmu-miR-324-3p
- mmu-let-7b-5p
- mmu-miR-34b-5p
